# prolyl-tRNA aminoacylation

Organism: Candida parapsilosis CDC317
Source: Gene Ontology annotations
Aspect: biological process
Evidence codes: IEA electronic annotation

The process of coupling proline to prolyl-tRNA, catalyzed by prolyl-tRNA synthetase. The prolyl-tRNA synthetase is a class-II synthetase. The activated amino acid is transferred to the 3'-OH group of a methionine-accetping tRNA.

Genes annotated directly (2):
- CPAR2_802990 (uncharacterized protein): acts upstream of or within, IEA
- CPAR2_803080 (uncharacterized protein): acts upstream of or within, IEA

Identifier: GO:0006433
Parent terms: is a tRNA aminoacylation for protein translation
